egfrpi3kakt
Homo sapiens, Harmonizome dataset GeneRIF Biological Term Annotations

Set type: biological term
Association: gene-biological term associations from literature-supported statements describing functions of genes
Measurement: association by literature curation

Genes (8):
- PIK3CA (phosphatidylinositol-4,5-bisphosphate 3-kinase catalytic subunit alpha)
- PIK3CG (phosphatidylinositol-4,5-bisphosphate 3-kinase catalytic subunit gamma)
- TP53 (tumor protein p53)
- CDKN1B (cyclin dependent kinase inhibitor 1B)
- BIRC3 (baculoviral IAP repeat containing 3)
- ADAM17 (ADAM metallopeptidase domain 17)
- AKT1 (AKT serine/threonine kinase 1)
- EGFR (epidermal growth factor receptor)
